# renal vesicle progenitor cell differentiation

Organism: Sus scrofa
Source: Gene Ontology annotations
Aspect: biological process
Evidence codes: IEA electronic annotation

The process in which relatively unspecialized cells acquire specialized structural and/or functional features that characterize the renal vesicle progenitor cells of the kidney as it progresses from its formation to the mature state. A renal vesicle progenitor cell is a cell that will give rise to terminally differentiated cells of the renal vesicle without self-renewing.

Genes annotated directly (1):
- OSR1 (odd-skipped related transcription factor 1): involved in, IEA

Identifier: GO:0072184
Parent terms: is a cell differentiation involved in kidney development; part of renal vesicle development
